Disease: immunodeficiency 10
Species: Homo sapiens
Database: Alliance of Genome Resources disease annotations
Description: A T cell and NK cell immunodeficiency characterized by onset in childhood of recurrent infections due to defective T- and NK-cell function that has material basis in homozygous mutation in the STIM1 gene on chromosome 11p15.4.
Identifier: DOID:0111970
Synonyms: CID due to STIM1 deficiency; combined immunodeficiency due to STIM1 deficiency; IMD10; Immune Dysfunction with T-Cell Inactivation due to Calcium Entry Defect 2; STIM1 deficiency
Parent terms: is a autosomal recessive disease; is a T cell and NK cell immunodeficiency; is a severe combined immunodeficiency
Evidence codes: IAGP association of genotype and phenotype

Associated genes (1):
- STIM1 (stromal interaction molecule 1): implicated, IAGP
